Widespread Chronic Pain
Homo sapiens, DisGeNET, all sources

UMLS: C3178789
Class: Disease or Syndrome

Score 0.3 or more (1):
- SCN9A (sodium voltage-gated channel alpha subunit 9)

Score below 0.1, mostly text-mined (18):
COMT, ACR, SERPINA6, CLU, CP, CRHBP, CSF2, DRD3, GCH1, HTR2A, LAMC2, MC2R, OPRM1, POMC, TWIST1, ZNF35, CCT5, ATPSCKMT
